Organism: Homo sapiens
Source: miEAA, NPInter mature

microRNAs (44):
- hsa-miR-3119
- hsa-miR-573
- hsa-miR-4251
- hsa-miR-1275
- hsa-miR-331-3p
- hsa-miR-92a-2-5p
- hsa-miR-342-3p
- hsa-miR-340-3p
- hsa-miR-582-3p
- hsa-miR-208a-3p
- hsa-miR-1288-3p
- hsa-miR-1304-5p
- hsa-miR-30c-1-3p
- hsa-miR-4308
- hsa-miR-208b-3p
- hsa-miR-767-3p
- hsa-miR-324-3p
- hsa-miR-29c-3p
- hsa-miR-30a-3p
- hsa-miR-128-3p
- hsa-miR-30e-3p
- hsa-miR-30b-3p
- hsa-miR-618
- hsa-miR-876-3p
- hsa-miR-3140-3p
- hsa-miR-617
- hsa-miR-1228-3p
- hsa-miR-29b-2-5p
- hsa-miR-3167
- hsa-miR-3169
- hsa-miR-3146
- hsa-miR-29a-3p
- hsa-miR-30d-3p
- hsa-miR-1305
- hsa-miR-1183
- hsa-miR-512-3p
- hsa-miR-1276
- hsa-miR-149-3p
- hsa-miR-548c-3p
- hsa-miR-628-3p
- hsa-miR-338-3p
- hsa-miR-1912-3p
- hsa-miR-485-3p
- hsa-miR-1323

microRNA set: KCTD20
